DNA conformation change
Homo sapiens, Harmonizome dataset GO Biological Process Annotations 2023

A cellular process that results in a change in the spatial configuration of a DNA molecule. A conformation change can bend DNA, or alter the, twist, writhe, or linking number of a DNA molecule. (Gene Ontology, GO_0071103)

Link: http://amigo.geneontology.org/amigo/term/GO_0071103
Set type: biological process
Association: gene-biological process associations from curated gene annotations
Measurement: association by literature curation

Genes (13):
ABL1, TOP3A, TOP1, ERCC3, TOP1MT, HMGB3, HMGB2, TOP3B, TOP2A, HHEX, TOP2B, MTERF1, HMGB1
